Brain - Hypothalamus Female 40-49
Homo sapiens, Enrichr library GTEx Tissues V8 2023

Set type: genes expressed above or below average in a tissue or tissue sample
Resource: https://gtexportal.org/home/

Up-regulated or higher (100):
- ACHE (acetylcholinesterase (Yt blood group))
- AIRE (autoimmune regulator)
- B3GAT2 (beta-1,3-glucuronyltransferase 2)
- BSX (brain specific homeobox)
- C12orf76 (chromosome 12 open reading frame 76)
- CALB2 (calbindin 2)
- CALCR (calcitonin receptor)
- CALY (calcyon neuron specific vesicular protein)
- CAMK2N2 (calcium/calmodulin dependent protein kinase II inhibitor 2)
- CENPVL1 (centromere protein V like 1)
- CENPVL2 (centromere protein V like 2)
- CLEC19A (C-type lectin domain containing 19A)
- CNGB1 (cyclic nucleotide gated channel subunit beta 1)
- CRHBP (corticotropin releasing hormone binding protein)
- CSMD3 (CUB and Sushi multiple domains 3)
- CTXN2 (cortexin 2)
- DIRAS3 (DIRAS family GTPase 3)
- DLL3 (delta like canonical Notch ligand 3)
- DLX1 (distal-less homeobox 1)
- DNER (delta/notch like EGF repeat containing)
- DSCAM (DS cell adhesion molecule)
- ECE2 (endothelin converting enzyme 2)
- ELAVL2 (ELAV like RNA binding protein 2)
- ELSPBP1 (epididymal sperm binding protein 1)
- ERAS (ES cell expressed Ras)
- FOXB1 (forkhead box B1)
- GABRG3 (gamma-aminobutyric acid type A receptor subunit gamma3)
- GABRQ (gamma-aminobutyric acid type A receptor subunit theta)
- GNG4 (G protein subunit gamma 4)
- GNG8 (G protein subunit gamma 8)
- GPR21 (G protein-coupled receptor 21)
- GPR45 (G protein-coupled receptor 45)
- GRIK1 (glutamate ionotropic receptor kainate type subunit 1)
- GRIN2D (glutamate ionotropic receptor NMDA type subunit 2D)
- HAP1 (huntingtin associated protein 1)
- HCRT (hypocretin neuropeptide precursor)
- HCRTR2 (hypocretin receptor 2)
- HDC (histidine decarboxylase)
- INPP5F (inositol polyphosphate-5-phosphatase F)
- KLHL1 (kelch like family member 1)
- KLHL32 (kelch like family member 32)
- LGALS16 (galectin 16)
- LHFPL3 (LHFPL tetraspan subfamily member 3)
- LHX5 (LIM homeobox 5)
- LRRC55 (leucine rich repeat containing 55)
- LUZP2 (leucine zipper protein 2)
- LYPD6 (LY6/PLAUR domain containing 6)
- MAGEL2 (MAGE family member L2)
- NAP1L3 (nucleosome assembly protein 1 like 3)
- NAP1L5 (nucleosome assembly protein 1 like 5)
- NGB (neuroglobin)
- NXPH1 (neurexophilin 1)
- OLIG1 (oligodendrocyte transcription factor 1)
- PABPC1L2A (poly(A) binding protein cytoplasmic 1 like 2A)
- PABPC1L2B (poly(A) binding protein cytoplasmic 1 like 2B)
- PARPBP (PARP1 binding protein)
- PEG10 (paternally expressed 10)
- PIRT (phosphoinositide interacting regulator of transient receptor potential channels)
- PMCH (pro-melanin concentrating hormone)
- PNMA5 (PNMA family member 5)
- PODXL2 (podocalyxin like 2)
- PSMD10 (proteasome 26S subunit, non-ATPase 10)
- QRFPR (pyroglutamylated RFamide peptide receptor)
- R3HDML (R3H domain containing like)
- RAB3C (RAB3C, member RAS oncogene family)
- RND2 (Rho family GTPase 2)
- RPE65 (retinoid isomerohydrolase RPE65)
- RTL1 (retrotransposon Gag like 1)
- RTP5 (receptor transporter protein 5 (putative))
- SCG2 (secretogranin II)
- SCN3A (sodium voltage-gated channel alpha subunit 3)
- SCOC (short coiled-coil protein)
- SLC17A6 (solute carrier family 17 member 6)
- SLC35D3 (solute carrier family 35 member D3)
- SLC6A11 (solute carrier family 6 member 11)
- SLCO1A2 (solute carrier organic anion transporter family member 1A2)
- SMIM10L2A (small integral membrane protein 10 like 2A)
- SMIM10L2B (small integral membrane protein 10 like 2B)
- SMIM17 (small integral membrane protein 17)
- SMIM18 (small integral membrane protein 18)
- SNCG (synuclein gamma)
- SOX11 (SRY-box transcription factor 11)
- SPOCK3 (SPARC (osteonectin), cwcv and kazal like domains proteoglycan 3)
- SV2C (synaptic vesicle glycoprotein 2C)
- SYNGR3 (synaptogyrin 3)
- SYT6 (synaptotagmin 6)
- SYTL5 (synaptotagmin like 5)
- TACR3 (tachykinin receptor 3)
- TCEAL7 (transcription elongation factor A like 7)
- TMEFF1 (transmembrane protein with EGF like and two follistatin like domains 1)
- TMEFF2 (transmembrane protein with EGF like and two follistatin like domains 2)
- TMEM17 (transmembrane protein 17)
- TMEM255A (transmembrane protein 255A)
- TNR (tenascin R)
- TUBB3 (tubulin beta 3 class III)
- UCHL1 (ubiquitin C-terminal hydrolase L1)
- VAT1L (vesicle amine transport 1 like)
- VSTM5 (V-set and transmembrane domain containing 5)
- VWC2L (von Willebrand factor C domain containing 2 like)
- ZBTB8B (zinc finger and BTB domain containing 8B)
